Gene set: Neurogenic hypertension
Species: Homo sapiens
Database: Enrichr library Rare Diseases AutoRIF Gene Lists
Set type: genes associated with a disease
Resource: https://amp.pharm.mssm.edu/geneshot/

Genes (183):
TFAP2A, GLTP, AMT, PTEN, CHIA, AVIL, TLE5, ADRA1B, PRKN, TRPA1, AIP, LOX, CBS, C5, CA3, RYK, CST3, NGF, LTF, MVD, CD68, KY, EFS, ICAM1, ANG,
AVP, ALOX5, POMC, NLRC4, PKD2, CALCA, RELA, C6, IL10, CCL2, CETP, TPM3, PDE5A, LCAT, SLC12A6, EPHX2, FH, CCL5, PVR, GDNF, TYR, PTS, ABCD1, C7, CA4,
GPRIN1, PTPN1, SLC12A2, PGC, ADRA2A, TRH, PPARGC1A, NTS, TRPV1, OXT, ACR, PPL, CA1, ASNS, CRHBP, MARCO, GFAP, UCP2, CYBB, RET, TNFRSF11A, CD40, RYR2, AARS1, PNP,
TNF, KCNJ2, NLRP1, REN, TFAP2C, CCL19, TERT, DBP, F2, PRL, BAD, ABR, GRK5, NPSR1, GHR, MYD88, ADRB2, ERBB2, NLRP3, CBLIF, GHRH, RYR3, SDHD, INHA, AFP,
ADAM17, POLE, MAL, CAD, PCSK9, ADM, ACE2, RYR1, C2, APCS, ARC, FOS, KLHL27, ADORA1, TPR, CTRL, MSC, PNMT, MPO, SLC6A2, CRH, TGFB1, SDHB, APOE, ACE,
HMOX1, ATM, CD14, INA, DYNLL1, NOS1, VIP, LAT, HCRT, LTB4R, NPY, ADRB1, PTGS2, ITCH, TNFSF11, BDNF, IRS1, SOD2, APLN, FAS, RHOA, CACNA2D1, SHH, SOD1, ACD,
NOS2, RHO, CD2, PTGS1, IKBKB, PRG4, CA2, EPHB2, TLR4, AIM2, FES, MBP, KIT, MAP2, NOX4, MAK, FOSL1, DCX, AGTR2, IGHMBP2, CIC, PAH, AMPH, PON1, C3,
PSD, DBH, HIF1A, APP, LTBP2, S100B, CRP, ATP2B1
